RP11-742N3.1
Homo sapiens, miEAA, NPInter mature

microRNAs (23):
hsa-miR-125a-3p, hsa-miR-125b-5p, hsa-miR-140-3p, hsa-miR-146a-3p, hsa-miR-146b-5p, hsa-miR-15b-5p, hsa-miR-16-1-3p, hsa-miR-195-3p, hsa-miR-219a-5p, hsa-miR-28-3p, hsa-miR-3139, hsa-miR-326, hsa-miR-330-3p, hsa-miR-412-3p, hsa-miR-424-5p, hsa-miR-4319, hsa-miR-4782-5p, hsa-miR-497-3p, hsa-miR-503-3p, hsa-miR-542-3p, hsa-miR-708-3p, hsa-miR-7153-5p, hsa-miR-758-3p
